Relations of Homo sapiens PFKL in curated interaction databases, through Pathway Commons

PFKL interacts with ABCE1 (BioGRID) [PMID 25659154]; ABCF2 (BioGRID) [PMID 35831314]; ACE2 (BioGRID) [PMID 34709727]; ADSS2 (BioGRID) [PMID 26344197]; ANG (IntAct) [PMID 28777577]; APEH (BioGRID) [PMID 26344197]; APP (BioGRID) [PMID 21832049]; ASS1 (BioGRID) [PMID 26344197]; ATF1 (BioGRID) [PMID 25192599]; ATG101 (BioGRID) [PMID 20562859]; ATN1 (IntAct/BioGRID/HPRD) [PMID 16713569]; ATP5F1A (BioGRID) [PMID 35831314]; AURKB (BioGRID) [PMID 31586073]; AXL (IntAct/BioGRID) [PMID 35384245]; BAP1 (BioGRID) [PMID 35446349]; BCL2L14 (IntAct/BioGRID) [PMID 30833792]; BIRC3 (BioGRID) [PMID 30948266]; BRCA1 (BioGRID) [PMID 26831064]; BSG (BioGRID) [PMID 34709727]; CACYBP (BioGRID) [PMID 35831314]; CCDC8 (BioGRID) [PMID 24711643]; CCNF (BioGRID) [PMID 36114006]; CDC5L (BioGRID) [PMID 35831314]; CDK9 (BioGRID) [PMID 27684187]; CEP162 (IntAct/BioGRID) [PMID 26638075].
PFKL interacts with CFTR (IntAct/BioGRID) [PMID 26618866, 29924966, 36012204]; CIT (BioGRID) [PMID 31586073]; CLEC4D (BioGRID) [PMID 34709727]; CLEC4E (BioGRID) [PMID 34709727]; COIL (BioGRID) [PMID 34079125]; COPS6 (IntAct/BioGRID/HPRD) [PMID 16169070]; COQ8A (IntAct/BioGRID) [PMID 32707033]; CSNK1A1 (BioGRID) [PMID 27684187]; CTSB (BioGRID) [PMID 34709727]; CTSL (BioGRID) [PMID 34709727]; CTSS (BioGRID) [PMID 34709727]; CUL7 (BioGRID) [PMID 24711643]; DCPS (BioGRID) [PMID 29478914]; DDB1 (BioGRID) [PMID 35831314]; DDR2 (IntAct/BioGRID) [PMID 35384245]; DDRGK1 (BioGRID) [PMID 32807901]; DDX23 (BioGRID) [PMID 35831314]; DDX60 (IntAct/BioGRID) [PMID 30833792]; DISC1 (IntAct/BioGRID) [PMID 29961565]; DMWD (BioGRID) [PMID 19615732]; DNAAF5 (BioGRID) [PMID 36276075]; DNAJC7 (BioGRID) [PMID 35831314]; DPF3 (BioGRID) [PMID 35945219]; DPP4 (BioGRID) [PMID 34709727]; DUSP16 (IntAct/BioGRID) [PMID 28330616].
PFKL interacts with EEF1A1 (BioGRID/HPRD) [PMID 12840015, 35831314]; EEF1G (BioGRID/HPRD) [PMID 12840015, 35831314]; EEF2 (BioGRID) [PMID 35831314]; EFTUD2 (BioGRID) [PMID 28515276, 35831314]; EGFR (BioGRID) [PMID 23956138, 24797263]; EPHA8 (IntAct/BioGRID) [PMID 35384245]; ERBB2 (IntAct/BioGRID) [PMID 35384245]; ESR1 (IntAct/BioGRID) [PMID 31527615]; ESR2 (BioGRID) [PMID 29509190]; EZH2 (BioGRID) [PMID 36517590]; FAF2 (IntAct/BioGRID) [PMID 22119785]; FBXO6 (BioGRID) [PMID 22268729]; FBXW7 (BioGRID) [PMID 33658012]; FGFR3 (IntAct/BioGRID) [PMID 35384245]; FLT1 (IntAct/BioGRID) [PMID 35384245]; FLT3 (IntAct/BioGRID) [PMID 35384245]; FLT4 (IntAct/BioGRID) [PMID 35384245]; FN1 (IntAct/BioGRID) [PMID 19738201]; FOXK1 (BioGRID) [PMID 35831314]; FOXP4 (IntAct/BioGRID) [PMID 25609649]; FURIN (BioGRID) [PMID 34709727]; FUS (BioGRID) [PMID 25192599]; GAPDH (BioGRID) [PMID 35831314]; GNB2 (BioGRID) [PMID 37689310]; GRK6 (IntAct/BioGRID) [PMID 32707033].
PFKL interacts with GTPBP3 (IntAct/BioGRID) [PMID 25416956]; HAPSTR1 (BioGRID) [PMID 33660365]; HDAC2 (BioGRID) [PMID 30737378]; HDAC6 (BioGRID) [PMID 23703321]; HIF1A (BioGRID) [PMID 27320910]; HLA-B (IntAct) [PMID 17353931]; HNRNPA3 (BioGRID) [PMID 35831314]; HNRNPDL (BioGRID) [PMID 35831314]; HNRNPL (BioGRID) [PMID 28611215]; HNRNPU (BioGRID/HPRD) [PMID 12840015, 35831314]; HNRNPUL1 (BioGRID) [PMID 35831314]; HSPA1A (BioGRID) [PMID 35831314]; HSPA1B (BioGRID) [PMID 35831314]; HSPA5 (BioGRID/HPRD) [PMID 12840015, 35831314]; HSPA7 (BioGRID) [PMID 35831314]; HSPA8 (BioGRID) [PMID 32687490, 35831314]; HSPA9 (BioGRID) [PMID 35831314]; HSPD1 (BioGRID) [PMID 35831314]; IFITM1 (BioGRID) [PMID 34709727]; IFITM3 (BioGRID) [PMID 34709727]; IKBKE (IntAct) [PMID 14743216]; ITGA4 (BioGRID) [PMID 22623428]; KDF1 (BioGRID) [PMID 32239614]; KIF23 (BioGRID) [PMID 31586073]; KRTAP10-7 (IntAct/BioGRID) [PMID 25416956].
PFKL interacts with KRTAP4-12 (IntAct/BioGRID/HPRD) [PMID 16189514]; KRTAP5-9 (IntAct/BioGRID) [PMID 25416956]; LCK (BioGRID) [PMID 34079125]; LOXL2 (BioGRID) [PMID 31409639]; LRRFIP1 (BioGRID) [PMID 33961781]; LRRK2 (IntAct) [PMID 31046837]; MAP2K7 (IntAct/BioGRID) [PMID 32707033]; MAP3K3 (IntAct) [PMID 14743216]; MAP3K8 (IntAct) [PMID 14743216]; MAPT (IntAct) [PMID 35063084]; MATR3 (BioGRID/HPRD) [PMID 12840015, 35831314]; MECOM (BioGRID) [PMID 30462309]; MSH2 (BioGRID) [PMID 35831314]; MTHFD1 (BioGRID) [PMID 26344197, 35831314]; MYC (BioGRID) [PMID 29467282]; MYD88 (IntAct/BioGRID) [PMID 21988832]; NAA40 (BioGRID) [PMID 33916271]; NEK4 (IntAct/BioGRID) [PMID 25798074]; NHLRC2 (BioGRID) [PMID 30397336]; NR2C2 (BioGRID) [PMID 30463901]; NRP1 (BioGRID) [PMID 34709727]; NTRK1 (BioGRID) [PMID 25921289]; NUPR1 (BioGRID) [PMID 32780723]; PABPC1 (BioGRID) [PMID 35831314]; PCBP3 (BioGRID) [PMID 22939629].
PFKL interacts with PDIA3 (BioGRID) [PMID 35831314]; PFKM (IntAct/BioGRID/HPRD) [PMID 6444721, 21988832, 22939629, 26344197]; PFKP (IntAct/BioGRID) [PMID 22939629, 28514442, 33961781]; PGRMC1 (BioGRID) [PMID 31067491]; PKM (BioGRID) [PMID 26344197]; PLEKHA4 (BioGRID) [PMID 31091453]; PLS3 (BioGRID) [PMID 35831314]; POLR2C (BioGRID) [PMID 34079125]; PRC1 (BioGRID) [PMID 31586073]; PRDM16 (BioGRID) [PMID 30462309]; PRDX3 (BioGRID) [PMID 22939629]; PRKN (BioGRID) [PMID 35256949, 35509820]; PRPF40A (IntAct/BioGRID/HPRD) [PMID 15231748]; PRPF8 (BioGRID) [PMID 35831314]; PSMD2 (BioGRID) [PMID 26344197]; PSMD5 (BioGRID) [PMID 26344197]; PSMD9 (BioGRID) [PMID 22863883]; PSMG1 (BioGRID) [PMID 26344197]; PYGB (BioGRID) [PMID 26344197]; PYGL (BioGRID) [PMID 26344197]; RAD21 (BioGRID) [PMID 22145905]; RELB (IntAct) [PMID 14743216]; RIGI (BioGRID) [PMID 32513696]; RNF113A (BioGRID) [PMID 35819319]; RNF123 (BioGRID) [PMID 29676528].
PFKL interacts with RNF2 (BioGRID) [PMID 24457600]; RNF31 (BioGRID) [PMID 27545878]; ROS1 (IntAct/BioGRID) [PMID 35384245]; RUFY1 (BioGRID) [PMID 36282215]; RYBP (IntAct) [PMID 34316702]; SEC61B (HPRD) [PMID 12840015]; SFPQ (BioGRID/HPRD) [PMID 12840015, 35831314]; SHANK3 (IntAct/BioGRID) [PMID 21653829]; SINHCAF (BioGRID) [PMID 22865885]; SMARCB1 (IntAct) [PMID 30108113]; SNRNP200 (BioGRID) [PMID 35831314]; SNW1 (IntAct/BioGRID/HPRD) [PMID 12840015, 35831314]; SOX2 (BioGRID) [PMID 34732716]; SPRTN (BioGRID) [PMID 33567341]; STAT1 (IntAct) [PMID 26966684]; STAU1 (BioGRID) [PMID 23125841, 30948266, 36232890]; SUMO2 (BioGRID) [PMID 32786267]; TAB2 (IntAct) [PMID 14743216]; TAF10 (BioGRID) [PMID 17643375]; TAF13 (BioGRID) [PMID 17643375]; TEK (IntAct/BioGRID) [PMID 35384245]; TENT5C (BioGRID) [PMID 32963011]; TERF2 (BioGRID) [PMID 20811636]; TESK1 (IntAct/BioGRID) [PMID 21988832]; TEX101 (IntAct/BioGRID) [PMID 30097533].
PFKL interacts with TFR2 (IntAct/BioGRID) [PMID 28514442]; TIPARP (BioGRID) [PMID 35439318]; TMPRSS11B (BioGRID) [PMID 34709727]; TMPRSS2 (BioGRID) [PMID 34709727]; TMPRSS4 (BioGRID) [PMID 34709727]; TNFAIP3 (BioGRID) [PMID 32015333]; TNFRSF1A (IntAct) [PMID 14743216]; TOP3B (BioGRID) [PMID 34709727]; TRAF2 (IntAct) [PMID 14743216]; TRIM67 (BioGRID) [PMID 36215168]; TSNAX (IntAct/BioGRID) [PMID 26496610]; TUBA1A (IntAct/BioGRID) [PMID 29568061]; TUBB (BioGRID/HPRD) [PMID 12840015, 35831314]; TUBB4A (HPRD) [PMID 12840015]; TXN (BioGRID) [PMID 35831314]; UBR5 (BioGRID/HPRD) [PMID 12840015, 32867711, 35831314]; USP39 (BioGRID) [PMID 36276075]; VCAM1 (IntAct) [PMID 22623428]; VIRMA (BioGRID) [PMID 29507755]; VPS33A (BioGRID) [PMID 29778605]; WDR5 (BioGRID) [PMID 33022573]; WWOX (BioGRID) [PMID 30619736]; YWHAQ (BioGRID) [PMID 15161933]; ZC3HC1 (BioGRID) [PMID 22863883]; ZDHHC5 (IntAct) [PMID 31402609].
PFKL interacts with ZNF746 (BioGRID) [PMID 25315684]; ZRANB1 (BioGRID) [PMID 35944360].
PFKL is in a complex with ABCF2 (CORUM) [PMID 12840015]; CDC5L (CORUM) [PMID 12840015]; DDB1 (CORUM) [PMID 12840015]; DDX23 (CORUM) [PMID 12840015]; EEF1A1 (CORUM) [PMID 12840015]; EEF1G (CORUM) [PMID 12840015]; EFTUD2 (CORUM) [PMID 12840015]; HNRNPU (CORUM) [PMID 12840015]; HSPA5 (CORUM) [PMID 12840015]; MATR3 (CORUM) [PMID 12840015]; MSH2 (CORUM) [PMID 12840015]; PFKM (IntAct) [PMID 11949936, 14681455]; PRPF8 (CORUM) [PMID 12840015]; SFPQ (CORUM) [PMID 12840015]; SNRNP200 (CORUM) [PMID 12840015]; SNW1 (CORUM) [PMID 12840015]; TUBB (CORUM) [PMID 12840015]; UBR5 (CORUM) [PMID 12840015].